Organism: Homo sapiens
Source: miEAA, miRPathDB GO Biological process mature

microRNAs (8):
- hsa-miR-199a-5p
- hsa-miR-200b-3p
- hsa-miR-200c-3p
- hsa-miR-23b-3p
- hsa-miR-324-5p
- hsa-miR-331-3p
- hsa-miR-429
- hsa-miR-892b

microRNA set: stimulatory C-type lectin receptor signaling pathway
